# reactive oxygen species biosynthetic process

Organism: Bos taurus
Source: Gene Ontology annotations
Aspect: biological process
Evidence codes: IEA electronic annotation

The chemical reactions and pathways resulting in the formation of reactive oxygen species, any molecules or ions formed by the incomplete one-electron reduction of oxygen.

Genes annotated directly (2):
- TP53I3 (tumor protein p53 inducible protein 3): involved in, IEA
- INAVA (innate immunity activator): involved in, IEA

Further genes annotated to more specific terms (4):
- DUOX1 (dual oxidase 1)
- SOD1 (superoxide dismutase 1)
- DUOXA1 (dual oxidase maturation factor 1)
- ACOX1 (acyl-CoA oxidase 1)

Identifier: GO:1903409
Synonyms: reactive oxygen species anabolism; reactive oxygen species biosynthesis; reactive oxygen species formation; reactive oxygen species synthesis
Parent terms: is a biosynthetic process; is a reactive oxygen species metabolic process
Child terms with annotated genes: hydrogen peroxide biosynthetic process (4)
